JUN 21703547 ChIP-Seq K562 Human
Homo sapiens, Enrichr library ChEA 2022

Study: PMID:21703547
Set type: target genes near binding peaks of a transcription factor in ChIP experiments
Resource: https://maayanlab.cloud/chea3/

Genes (1206):
ABCB1, ABCB4, ABCB5, ABCC10, ABCD1, ABHD13, ABHD3, ABHD4, ABLIM2, ACBD6, ACOX3, ACP6, ACSBG2, ACTA2, ACTR2, ADAD1, ADAM12, ADAM23, ADAM30, ADAMTS1, ADAMTS12, ADAMTS18, ADAMTS2, ADAMTS5, ADARB2,
ADAT1, ADCY2, ADCY8, ADCYAP1R1, ADD3, ADI1, ADK, ADM, AFF2, AGA, AGPS, AGT, AGTPBP1, AHI1, AKAP13, AKAP4, AKAP7, AKR1B1, ALDH1B1, ALDH8A1, ALDH9A1, ALG10, ALG10B, ALK, AMPD3,
AMT, AMY1B, AMY1C, AMZ1, ANGPTL1, ANKRD10, ANKRD30B, ANTXR2, ANXA10, AP1S1, AP3M1, AP4S1, APBA2, APCDD1, APEH, APOA5, APOH, APOLD1, AQP1, ARF6, ARG1, ARHGAP10, ARHGAP24, ARHGAP28, ARHGEF1,
ARL6IP6, ARSI, ARSJ, ARV1, ARVCF, ASB3, ASTN2, ATCAY, ATF7IP2, ATP1A3, ATP6V1C2, ATP6V1E1, ATP6V1E2, ATP8A2, ATP8B1, AUTS2, AXIN2, AZU1, B3GALT5, B3GAT2, B3GNT3, B4GALNT3, BACE2, BAIAP2L1, BANP,
BARX1, BASP1, BCAP31, BCCIP, BCL2L13, BCL3, BCL6, BCL9, BCLAF1, BDP1, BID, BLVRA, BMP15, BMP2K, BMP3, BMP8A, BRAF, BRI3, BSN, BTBD9, BUD13, C1D, C9, CA10, CACNG1,
CACNG4, CACNG5, CALN1, CAMK1D, CAMK2A, CAMP, CANX, CAPN13, CAPN2, CAPN9, CAPS, CARTPT, CBLC, CBR4, CCDC14, CCDC3, CCDC38, CCDC68, CCDC77, CCDC91, CCL11, CCL2, CCL7, CCNB3, CCND1,
CCNL1, CCR7, CD109, CD180, CD2AP, CD44, CD52, CD74, CD9, CDC123, CDC20B, CDC25A, CDC42EP3, CDC50A, CDCA7L, CDH10, CDH12, CDH18, CDH6, CDH9, CDK8, CDKN1A, CDKN1B, CDKN2C, CDS1,
CDS2, CDX1, CDYL2, CEBPD, CELSR1, CENPN, CEP170, CEP70, CERK, CGA, CHAC2, CHCHD2, CHCHD3, CHD1L, CHMP1B, CHODL, CHRFAM7A, CHRM3, CHST12, CIITA, CLCN5, CLDN1, CLDN18, CLDN5, CLDND1,
CMIP, CNBD1, CNIH3, CNIH4, CNKSR2, CNNM1, CNTN3, CNTNAP2, CNTNAP4, COCH, COL12A1, COL22A1, COL4A1, COL4A2, COL6A3, COLEC10, COLEC12, COMP, COMT, COPE, COPS8, COX11, COX7A2, COXFA4, CPE,
CPEB4, CPLX1, CPNE5, CPNE8, CPO, CPT1A, CREB1, CRIM1, CRLF1, CRTC1, CSPG5, CSRP2, CTAGE1, CTDSP2, CTHRC1, CTNNA2, CUL1, CYBA, CYP1B1, CYYR1, DAB2, DAG1, DAOA, DAPK1, DAPK3,
DAZL, DCT, DCTD, DDX49, DEDD2, DEFB110, DEFB112, DEFB113, DEFB115, DEFB116, DEGS1, DEK, DEPDC1B, DET1, DEXI, DGCR8, DGKK, DGKQ, DHDDS, DHX29, DHX30, DHX32, DIAPH3, DIO3, DLEU7,
DNAH11, DNAH7, DNAJC6, DOCK1, DPPA5, DPYS, DPYSL3, DRD1, DSCAM, DUSP13B, DUSP5, DYNC1H1, DYNLRB2, DYRK1A, DZIP1L, E2F3, E2F7, ECHDC3, EDEM3, EDNRA, EEA1, EEF1A1, EEF2, EFHB, EFHC2,
EFNA5, EFNB2, EHD3, EIF1AX, EIF2AK3, ELAVL4, ELOVL5, ELOVL7, EMP2, ENAH, EPAS1, EPB41L2, EPS15, EPS8L1, ERC1, ERCC8, ERGIC2, ESCO1, ESM1, ETAA1, ETFDH, ETS1, EXO1, EXOC4, EXOSC3,
EXT1, EZH2, F9, FAF1, FAIM, FAM120A, FAM124A, FAM20B, FAM3B, FAM50B, FAM78B, FAM89A, FANCD2, FANK1, FARP1, FAS, FASLG, FASTKD2, FASTKD3, FBXL14, FBXL17, FBXL20, FBXO28, FBXO31, FBXO42,
FBXO9, FBXW12, FBXW7, FCAR, FCHO1, FER, FEZ2, FGF13, FGF18, FGF19, FGF5, FHL3, FHOD3, FLI1, FMN2, FMNL2, FMO5, FMR1, FMR1NB, FNDC8, FNTA, FOLH1, FOXC2, FOXL1, FOXL2,
FSHB, FSHR, FSTL4, FSTL5, FZD10, GAB2, GAB4, GABRA5, GABRB3, GABRG3, GABRP, GAGE1, GAK, GALNT13, GALNT14, GAN, GAS1, GATA3, GATA6, GCM1, GDAP2, GDF1, GHRHR, GJA10, GJA5,
GJA8, GJB7, GJC1, GK2, GLCCI1, GLI3, GLIS3, GLO1, GLT1D1, GNA12, GNAL, GNAZ, GOLGA8G, GOT1, GP1BB, GP6, GPC3, GPC4, GPC5, GPC6, GPD2, GPHRA, GPR101, GPR12, GPR151,
GPR19, GPR34, GPR37, GPR39, GPR68, GPR82, GPX5, GREM2, GRIK5, GRIN2A, GRM6, GSG1L, GSTA3, GSTA4, GSTA5, GSTP1, GTF3C1, GTF3C3, GZMA, GZMK, HAO2, HBA1, HBA2, HBM, HBQ1,
HBS1L, HBZ, HECW1, HECW2, HERC2, HEY1, HEYL, HNF4G, HOMER3, HOOK3, HOXD1, HOXD3, HPCAL1, HRH2, HS6ST2, HSD17B2, HSP90AA1, HSPA4, HSPB8, HTR1B, HTR1E, HTRA3, HYAL4, ICA1, ID2,
ID4, IDH3G, IDI1, IDS, IDUA, IER5, IFIT1, IFIT5, IGFBP4, IGFBPL1, IGHMBP2, IL17C, IL17RA, IL2, IL21R, IL4R, IL6, IL7, IMPDH1, IMPG1, ING1, INHBA, INPP5B, INSL3, IQCE,
IRAK1BP1, IRX3, IRX5, IRX6, ITGA2, ITGB5, ITIH2, JAK3, JAKMIP1, JAKMIP2, JAM2, KALRN, KBTBD8, KCNA4, KCNA5, KCNAB1, KCNC4, KCNF1, KCNH8, KCNIP1, KCNIP4, KCNJ12, KCNJ3, KCNJ6, KCNK9,
KCNMB1, KCNQ3, KCNQ5, KCNRG, KCNV2, KCTD21, KHDRBS2, KHDRBS3, KIAA1328, KIDINS220, KIF18A, KIF21A, KIF2B, KIN, KLF14, KLF4, KLF7, KLHDC2, KLHL2, KLHL22, KLHL25, KLHL26, KSR1, L3MBTL3, L3MBTL4,
LAMA1, LBH, LBR, LCORL, LEP, LEPR, LEPROT, LFNG, LGALS9, LHCGR, LHX4, LIG4, LMBR1, LOX, LOXL4, LPP, LRBA, LRGUK, LRIG1, LRIG3, LRP10, LRRC4, LRRFIP1, LRRTM1, LTBP1,
LTBP3, LTC4S, LYPD1, MAB21L2, MACF1, MAD1L1, MAF, MAL, MALT1, MAML1, MAN2B2, MAOA, MAOB, MAP1B, MAP1LC3B, MAP1LC3C, MAP1S, MAP2K3, MAP4K5, MAPK1, MAPK10, MATK, MBNL2, MCCC2, MCF2,
MCM10, MCOLN1, MDGA1, MDH1B, MEIS1, MEP1A, METAP2, MGAT4B, MIB1, MKLN1, MLLT1, MLPH, MMP14, MMP16, MNT, MOCOS, MOCS2, MON1B, MR1, MRFAP1, MRGPRD, MRGPRF, MRPL21, MRPL32, MRPL39,
MRPL42, MRPL46, MRPL52, MRPS11, MRPS27, MRPS33, MRPS35, MST1, MSX2, MTHFSD, MTIF2, MTO1, MTRR, MTX2, MVD, MXI1, MYB, MYC, MYCBP, MYEOV, MYF6, MYLK, MYO10, MYO6, MYT1L,
NAPG, NARS2, NAV3, NBN, NBPF10, NBPF4, NCAM2, NCAPG, NCK1, NCR1, NDP, NDST3, NDST4, NDUFS5, NDUFV1, NDUFV2, NECAP2, NEDD4L, NEIL3, NEUROD2, NEUROD6, NFE2L2, NHLRC1, NICN1, NIN,
NINJ2, NIPBL, NKIRAS1, NKX2-3, NKX6-1, NLE1, NME6, NOL10, NOM1, NOTCH2, NPM1, NPR3, NPTX2, NPY, NPY1R, NR3C2, NR4A2, NRXN1, NSMCE2, NT5E, NTF3, NTN4, NTNG1, NTNG2, NTRK2,
NTRK3, NUBP1, NUDT1, NUDT10, NUDT12, NUDT4, NUDT5, NUDT8, NUP155, NVL, NXPH1, OCA2, OCIAD1, ODC1, OGFRL1, OLFM4, OPTN, OR11H1, OR2B3, OR2W1, OR4A47, OR4A5, OR4C12, OR4C13, OR4C3,
OR5H2, OR5K1, OR5K2, OR5K3, OR5K4, OSBPL3, OSBPL8, OSBPL9, OSGIN2, OVCH1, OXA1L, OXGR1, OXNAD1, PABPC4, PAFAH1B1, PAGE1, PAGE4, PALLD, PALM, PANK1, PAPPA, PAQR3, PAWR, PCDH17, PCDH20,
PCDH9, PCGF3, PCNA, PCP2, PCP4, PDE4B, PDE4D, PDE7B, PDGFRB, PDIA4, PDIA6, PDZRN3, PEBP1, PEX26, PFKP, PGAP1, PHF14, PHF2, PHF6, PHIP, PHKG1, PIAS4, PIK3C3, PIK3CB, PIK3R1,
PIWIL1, PKD1L2, PKIA, PKP2, PLA2G4A, PLAU, PLCG2, PLCL2, PLD5, PLEKHF1, PLEKHG6, PLK2, PLXNB1, PLXNB3, PNCK, PNPLA6, PNPT1, PODXL, POGK, POP4, POT1, POU2F2, POU3F1, POU4F2, POU4F3,
PPFIBP1, PPID, PPIL2, PPM1F, PPP1R12A, PPP1R1B, PPP2R2B, PPP2R2C, PPP2R5C, PPP4R2, PRAME, PRC1, PRCP, PRDM8, PRDM9, PRG2, PRKAA1, PRKCA, PRKCE, PRKD1, PRKD3, PRKDC, PRKG2, PRLH, PRMT6,
PRND, PRP4K, PRRT3, PRSS12, PSMA2, PTBP1, PTCD2, PTGER4, PTGS2, PTHLH, PTP4A1, PTPDC1, PTPN13, PTPN23, PTPRM, PTX3, PXDN, PYGL, QPCT, RAB12, RAB17, RAB1A, RAB20, RAB23, RAB27B,
RAB31, RAB36, RAB3C, RAB5A, RABAC1, RAD23B, RAD52, RALGPS2, RAMP1, RAN, RANBP1, RANBP17, RANBP3, RANBP3L, RAP2A, RAPGEF1, RASGEF1B, RASGRP3, RASSF2, RBBP8, RBL2, RBM15, RBM28, RBM33, RBMX,
RDH13, REG1A, REG1B, REG3A, REP15, RET, RFTN1, RFX2, RFX3, RGS18, RGS21, RGS9, RHBDL2, RHOQ, RIMBP2, RIMS1, RIMS2, RIPK2, RIT2, RMI1, RNASEH2B, RNF11, RNF113B, RNF123, RNF141,
RNF2, RNF32, RNF6, ROBO1, ROBO2, ROCK1, ROPN1, RPA3, RPIA, RPL15, RPRM, RPS27A, RPS3A, RPS6KA3, RPS6KA5, RRAGC, RSAD2, RUFY1, RUNDC3B, RXFP3, RYR2, S100P, SAMD12, SAMD3, SATB1,
SAV1, SBDS, SBF2, SBK1, SCAP, SCARF2, SCFD1, SCLY, SCYL1, SDCCAG8, SEC24D, SEC61A2, SEMA5A, SENP6, SERPIND1, SERPINE1, SETX, SF3A3, SFXN1, SGIP1, SH3D19, SH3TC1, SHB, SHH, SHQ1,
SHROOM4, SIX3, SLC10A4, SLC10A6, SLC15A4, SLC16A12, SLC16A4, SLC16A7, SLC17A5, SLC1A3, SLC23A2, SLC25A24, SLC25A32, SLC25A40, SLC25A45, SLC26A1, SLC28A3, SLC30A5, SLC30A8, SLC35B4, SLC39A10, SLC39A6, SLC6A17, SLC6A7, SLC6A8,
SLC7A7, SLCO3A1, SLFN11, SLFN5, SLIT2, SLITRK1, SLITRK5, SLITRK6, SMARCA2, SMARCC1, SMARCE1, SMPX, SNCAIP, SND1, SNRPD1, SNRPF, SNX14, SNX2, SNX24, SNX8, SORCS1, SORCS2, SORCS3, SOX14, SP4,
SP8, SPACA3, SPAG17, SPAM1, SPATA21, SPOCK3, SPRED2, SQSTM1, SRBD1, SRFBP1, SRP9, SRPK3, SSBP1, SSR3, ST3GAL1, ST8SIA2, ST8SIA3, STAC2, STARD3, STK17A, STK17B, STK31, STK32A, STK38L, STMN2,
STRN3, STX2, STX6, STXBP2, SUB1, SUCLG1, SUCLG2, SUDS3, SV2B, SWAP70, SYNCRIP, SYT1, SYT10, SYT4, TAL2, TAOK3, TAS2R1, TAS2R3, TBC1D22A, TBC1D5, TBX1, TBX15, TCERG1, TCF4, TCF7,
TCOF1, TDRD3, TEC, TEKT4, TERF2IP, TFAP2B, TFAP2D, TFDP3, TGDS, THOC1, TIPARP, TJAP1, TJP1, TLL1, TLR4, TLX3, TMCO1, TMEFF2, TMEM106B, TMEM130, TMEM132B, TMEM132D, TMEM154, TMEM175, TMEM38B,
TMEM98, TMF1, TMTC1, TNC, TNFRSF11B, TNFRSF1A, TNFRSF21, TNFSF13B, TNS4, TOM1L1, TOMM7, TOP2A, TOP3B, TP53, TP53BP2, TP53TG3, TPCN2, TPK1, TPMT, TPO, TRAM1L1, TRIB1, TRIM13, TRIM27, TRIM32,
TRIM9, TRRAP, TSLIG3A, TTC13, TTC29, TTC33, TTF1, TTYH3, TUBA8, TUBB2A, TUBB2B, TXK, TXNDC2, TXNL1, TXNRD2, TYW1, UBE2E1, UBE2E2, UBE2F, UBE2N, UBL4B, UBXN11, UCK1, UCK2, UGT8,
UMPS, UNC45B, UPF1, UQCRFS1, USP12, USP14, USP15, USP18, USP26, USP44, UTP18, VAPA, VAV3, VCL, VDAC1, VEGFC, VEPH1, VGF, VLDLR, VMAC, VPREB1, VPS33B, VWF, WARS2, WASF3,
WASL, WDFY3, WDR20, WDR26, WDR3, WDR37, WDR64, WDR7, WDR70, WEE1, WFS1, WNK1, WRAP53, WSB1, WSB2, WWC2, XAB2, XKR3, XPNPEP1, XPO6, XPR1, YIPF3, YPEL1, YPEL5, ZAR1,
ZCCHC10, ZCCHC14, ZDHHC17, ZFAND3, ZFHX4, ZFPM1, ZIC3, ZNF138, ZNF143, ZNF169, ZNF254, ZNF267, ZNF311, ZNF318, ZNF337, ZNF33A, ZNF33B, ZNF354C, ZNF358, ZNF37A, ZNF425, ZNF462, ZNF474, ZNF519, ZNF532,
ZNF574, ZNF589, ZNF680, ZNF683, ZNF786, ZP4
